MYT1L-related developmental delay-intellectual disability-obesity syndrome
Homo sapiens, GenCC gene-disease validity submissions

Identifier: MONDO:0957477

Genes (1):
- MYT1L (myelin transcription factor 1 like): supportive (autosomal dominant, Orphanet) PMID:34748075
